microRNA set: GCCCUUC
Species: Homo sapiens
Database: miEAA, miRBase Seed family mature

microRNAs (1):
hsa-miR-6886-3p
